GO term: positive regulation of nucleotide-binding oligomerization domain containing 1 signaling pathway
Species: Bos taurus
Database: Gene Ontology annotations
Description: Any process that activates or increases the frequency, rate, or extent of the nucleotide-binding oligomerization domain containing 1 (NOD1) pathway.
Identifier: GO:0070430
Synonyms: positive regulation of NOD1 signaling pathway; positive regulation of nucleotide-binding oligomerization domain containing 1 signalling pathway
Parent terms: is a positive regulation of nucleotide-binding domain, leucine rich repeat containing receptor signaling pathway; is a regulation of nucleotide-binding oligomerization domain containing 1 signaling pathway
Regulates: positively regulates nucleotide-binding oligomerization domain containing 1 signaling pathway
Aspect: biological process
Evidence codes: IEA electronic annotation; ISS sequence or structural similarity

Genes annotated directly (2):
- SLC15A4 (solute carrier family 15 member 4): involved in, ISS; IEA
- SLC46A2 (solute carrier family 46 member 2): involved in, IEA
